Phenotype: enhanced cued conditioning behavior
Species: Rattus norvegicus
Database: Rat Genome Database, Mammalian Phenotype annotations
Description: increase in the ability of an animal to learn and remember an association between an aversive experience (the unconditioned stimulus (US), usually a shock) and a neutral stimulus (the conditioned stimulus (CS), usually an auditory cue or light flash)
Identifier: MP:0009455
Synonyms: enhanced cued conditioning behaviour; enhanced cued fear conditioning; increased cued conditioning behavior
Parent terms: is a abnormal cued conditioning behavior; is a enhanced conditioning behavior

Genes whose perturbation gives this phenotype (1):
- Nr3c1 (nuclear receptor subfamily 3, group C, member 1): PMID:31329100
